Organism: Homo sapiens
Source: Probes & Drugs

Targets (4):
- MEN1 (menin 1): biochemical pActivity 4.5
- KMT2A (lysine methyltransferase 2A): biochemical pActivity 4.5
- RAB9A (RAB9A, member RAS oncogene family): biochemical pActivity 5.45
- NPC1 (NPC intracellular cholesterol transporter 1): biochemical pActivity 5.3

Compound: PD229521
